Organism: Homo sapiens
Source: miEAA, miRWalk GO mature

microRNAs (6):
hsa-miR-1-3p hsa-miR-331-3p hsa-miR-30a-5p hsa-miR-335-5p hsa-miR-124-3p hsa-miR-26b-5p

microRNA set: GO0006779 porphyrin containing compound biosynthetic process
